Organism: Danio rerio
Source: Gene Ontology annotations
Aspect: cellular component
Evidence codes: IBA biological aspect of ancestor; IDA direct assay; IEA electronic annotation; ISS sequence or structural similarity

Genes annotated directly (14):
- odad3 (outer dynein arm docking complex subunit 3): is active in, IBA | located in, IDA PMID:24067530
- cfap410 (cilia and flagella associated protein 410): located in, IEA
- ninl (ninein-like): located in, IDA PMID:26485645
- rttn (rotatin): is active in, IBA | located in, IEA
- ift20 (intraflagellar transport 20 homolog (Chlamydomonas)): is active in, IBA | located in, IDA PMID:18304522
- dzip1 (DAZ interacting zinc finger protein 1): is active in, IBA | located in, IDA PMID:20014402; IDA PMID:20487519; IEA
- ift46 (intraflagellar transport 46 homolog (Chlamydomonas)): located in, IDA PMID:25722189
- ift88 (intraflagellar transport 88 homolog): located in, IDA PMID:18304522; IDA PMID:18492793
- wdr35 (WD repeat domain 35): located in, IEA
- kif17 (kinesin family member 17): located in, IDA PMID:18304522
- ofd1 (OFD1 centriole and centriolar satellite protein): is active in, IBA | located in, IDA PMID:18971206
- ippk (inositol-pentakisphosphate 2-kinase): located in, IDA PMID:18056639
- wtip (WT1 interacting protein): located in, IDA PMID:23213452; IDA PMID:27484451
- ssx2ipa (synovial sarcoma, X breakpoint 2 interacting protein a): located in, IDA PMID:24397932

Genes annotated directly: located in, ISS (9):
- agbl2 (AGBL carboxypeptidase 2)
- b9d1 (B9 domain containing 1)
- b9d2 (B9 domain containing 2)
- bbof1a
- daw1 (dynein assembly factor with WD repeats 1)
- ift122 (intraflagellar transport 122 homolog (Chlamydomonas))
- ift57 (intraflagellar transport 57 homolog (Chlamydomonas))
- nme3 (NME/NM23 nucleoside diphosphate kinase 3)
- wdr11 (WD repeat domain 11)

Genes annotated directly: is active in, IBA (28):
ahi1, bbs2, bbs4, bbs5, ccsapa, cep20, cep78, cfap263, cibar1, dync2li1, ift140, ift172, ift54, ift56, poc1a, poc1b, rilp, rilpl1, rilpl2, spata7, ssna1, tapt1a, tbc1d31, ttbk2a, ttbk2b,
ttll1, ttll4, ttll9

Genes annotated directly: is active in, IBA | located in, ISS (13):
- ccdc61 (coiled-coil domain containing 61)
- cep19 (centrosomal protein 19)
- cep41 (centrosomal protein 41)
- cfap126 (cilia and flagella associated protein 126)
- cfap157 (cilia and flagella associated protein 157)
- cfap20 (cilia and flagella associated protein 20)
- cfap206 (cilia and flagella associated protein 206)
- cplane2 (ciliogenesis and planar polarity effector 2)
- drc4 (dynein regulatory complex subunit 4)
- dzip1l (DAZ interacting zinc finger protein 1 like)
- entr1 (endosome associated trafficking regulator 1)
- tapt1b (transmembrane anterior posterior transformation 1b)
- ttll6 (tubulin tyrosine ligase-like family, member 6)

Shown not to apply (1):
- cdc14b (cell division cycle 14B): located in, IDA PMID:21177342

Further genes annotated to more specific terms (1):
mkks

GO term: ciliary basal body
A membrane-tethered, short cylindrical array of microtubules and associated proteins found at the base of a eukaryotic cilium (also called flagellum) that is similar in structure to a centriole and derives from it. The cilium basal body is the site of assembly and remodeling of the cilium and serves as a nucleation site for axoneme growth. As well as anchoring the cilium, it is thought to provide a selective gateway regulating the entry of ciliary proteins and vesicles by intraflagellar transport.
Identifier: GO:0036064
Synonyms: cilial basal body; cilium basal body; kinetosome; microtubule basal body
Parent terms: is a microtubule organizing center; part of cilium
Child terms with annotated genes: kinociliary basal body (1)
